Gene set: Rhinitis, Allergic, Perennial
Species: Homo sapiens
Database: Harmonizome dataset DisGeNET Gene-Disease Associations
Link: https://www.disgenet.org/browser/0/1/0/C0035457
Set type: disease
Association: gene-disease associations curated from genetic association studies
Measurement: genetic association by data aggregation from genome-wide association and other genetic association studies

Genes (18):
PTGS2, IL5, TNF, TSLP, IL4, HRH1, ALB, CXCL8, CCL2, IL13, GSTP1, CCR2, CCL24, CCL11, CD14, LBR, VEGFA, HPGDS
